phagophore assembly site
Macaca mulatta, Gene Ontology annotations

Punctate structures proximal to the endoplasmic reticulum which are the sites where the Atg machinery assembles upon autophagy induction.

Identifier: GO:0000407
Synonyms: PAS
Parent terms: is a cellular anatomical structure; part of cytoplasm
Child terms with annotated genes: phagophore assembly site membrane (11)
Aspect: cellular component
Evidence codes: IBA biological aspect of ancestor; IEA electronic annotation

Genes annotated directly (7):
- ATG101 (autophagy related 101): is active in, IBA | located in, IEA
- ATG13 (autophagy related 13): located in, IEA | is active in, IBA
- ATG14 (autophagy related 14): is active in, IEA
- ATG7 (autophagy related 7): located in, IEA | is active in, IBA; IEA
- BCAS3 (BCAS3 microtubule associated cell migration factor): located in, IEA | is active in, IBA
- PIK3C3 (phosphatidylinositol 3-kinase catalytic subunit type 3): located in, IEA | is active in, IBA
- ULK1 (unc-51 like autophagy activating kinase 1): is active in, IBA | located in, IEA

Genes annotated directly: is active in, IBA (11):
ATG2A, ATG2B, ATG3, ATG9A, ATG9B, BECN1, BECN2, SNX30, SNX7, ULK2, ULK3

Genes annotated directly: located in, IEA (11):
NBR1 PHAF1 RB1CC1 SQSTM1 TAX1BP1 VMP1 WDR45 WDR45B WIPI1 WIPI2 ZFYVE1

Further genes annotated to more specific terms (4):
RAB33B ATG12 ATG16L1 ATG5
